RO4517872-000
Homo sapiens, Probes & Drugs

Targets (13):
- CDK17 (cyclin dependent kinase 17): inhibitor; biochemical pActivity 7.12
- CCND1 (cyclin D1): biochemical pActivity 8.15
- CDK16 (cyclin dependent kinase 16): inhibitor; biochemical pActivity 7.13
- SLK (STE20 like kinase): inhibitor; biochemical pActivity 5.89
- CDK10 (cyclin dependent kinase 10): inhibitor; biochemical pActivity 6.04
- CDK1 (cyclin dependent kinase 1): inhibitor; biochemical pActivity 6.4
- CDK7 (cyclin dependent kinase 7): inhibitor; biochemical pActivity 5.83
- CAMK1G (calcium/calmodulin dependent protein kinase IG): inhibitor; biochemical pActivity 6.46
- CDK6 (cyclin dependent kinase 6): inhibitor; biochemical pActivity 5.77
- CDK9 (cyclin dependent kinase 9): inhibitor; biochemical pActivity 6.61
- CDK4 (cyclin dependent kinase 4): inhibitor; biochemical pActivity 5.92
- CDK2 (cyclin dependent kinase 2): inhibitor; biochemical pActivity 7.2
- CDK5 (cyclin dependent kinase 5): inhibitor; biochemical pActivity 6.65
